Organism: Homo sapiens
Source: Probes & Drugs

Targets (5):
- LMNA (lamin A/C): biochemical pActivity 4.9
- BLM (BLM RecQ like helicase): biochemical pActivity 7.9
- PMP22 (peripheral myelin protein 22): biochemical pActivity 4.82
- MEN1 (menin 1): biochemical pActivity 5.2
- KMT2A (lysine methyltransferase 2A): biochemical pActivity 5.2

Compound: cis-Azetidine-2,4-dicarboxylic acid
